Disease: endometritis
Species: Mus musculus
Database: Rat Genome Database disease ontology annotations
Description: An endometrial disease that is characterized by inflammation of the endometrium.
Identifier: DOID:1002
Synonyms: endomyometritis
Parent terms: is a pelvic inflammatory disease; is a endometrial disease; is a uterine disease
Evidence codes: IMP mutant phenotype; ISO sequence orthology

Genes annotated directly (6):
- Casp3 (caspase 3): treatment, ISO PMID:26920733
- Casp6 (caspase 6): treatment, ISO PMID:26920733
- Casp7 (caspase 7): treatment, ISO PMID:26920733
- Casp9 (caspase 9): treatment, ISO PMID:26920733
- Il1a (interleukin 1 alpha): ISO PMID:25330821
- Trem1 (triggering receptor expressed on myeloid cells 1): ameliorates, IMP PMID:31365951
